Organism: Homo sapiens
Source: HGNC gene groups

Members (1):
- LYAR (Ly1 antibody reactive)

Gene group: Zinc fingers LYAR C2HC-type (LYAR)
LYAR, which is known to be expressed abundantly in the testis, encodes a nucleolar protein that contain a LYAR-type C2HC zinc finger motif and three nuclear localization signals. References: PMID:24495227.
Identifier: HGNC group 145
Parent terms: subgroup of Zinc fingers C2HC-type
